Organism: Drosophila melanogaster
Source: FlyEnrichr library GO Biological Process 2018
Set type: genes annotated to a Gene Ontology biological process

Genes (28):
- 5-HT7 (5-hydroxytryptamine (serotonin) receptor 7)
- Ac3 (Adenylate cyclase 3)
- Ac78C (Adenylyl cyclase 78C)
- AdoR (Adenosine receptor)
- CG12290 (uncharacterized protein)
- CG43373 (uncharacterized protein)
- CG7497 (uncharacterized protein)
- Dh31 (Diuretic hormone 31)
- Dop1R1 (Dopamine 1-like receptor 1)
- Dop1R2 (Dopamine 1-like receptor 2)
- Dop2R (Dopamine 2-like receptor)
- DopEcR (Dopamine/Ecdysteroid receptor)
- Galphas (G protein alpha subunit s)
- Ilp8 (Insulin-like peptide 8)
- Lgr1 (Leucine-rich repeat-containing G protein-coupled receptor 1)
- Lgr3 (Leucine-rich repeat-containing G protein-coupled receptor 3)
- Lgr4 (Leucine-rich repeat-containing G protein-coupled receptor 4)
- Oct-TyrR (Octopamine-Tyramine receptor)
- Octalpha2R (alpha2-adrenergic-like octopamine receptor)
- Octbeta1R (Octopamine beta1 receptor)
- Octbeta2R (Octopamine beta2 receptor)
- Octbeta3R (Octopamine beta3 receptor)
- Pdf (Pigment-dispersing factor)
- Pdfr (Pigment-dispersing factor receptor)
- rk (rickets)
- rut (rutabaga)
- TyrR (Tyramine receptor)
- TyrRII (Tyramine receptor II)

Gene set: adenylate cyclase-activating G-protein coupled receptor signaling pathway (GO:0007189)
